Organism: Mus musculus
Source: Gene Ontology annotations
Aspect: molecular function
Evidence codes: IBA biological aspect of ancestor; IDA direct assay; IEA electronic annotation; ISO sequence orthology; ISS sequence or structural similarity; TAS traceable author statement

Genes annotated directly (9):
- Jmjd6 (jumonji domain containing 6): enables, ISS; IEA; ISO
- Kdm1a: enables, ISS; IEA; ISO
- Kdm2b: enables, TAS PMID:21220025
- Kdm4a: enables, IDA PMID:19144645
- Kdm4b: enables, IDA PMID:19144645
- Kdm4c: enables, IDA PMID:19144645; ISO
- Kdm4d: enables, IDA PMID:19144645
- Phf2 (PHD finger protein 2): enables, IEA
- Phf8 (PHD finger protein 8): enables, ISS; IEA; ISO

Shown not to apply (1):
- Jarid2 (jumonji and AT-rich interaction domain containing 2): enables, IDA PMID:20064376; IBA

Further genes annotated to more specific terms (20):
- Kdm5c
- Kdm3b
- Kdm2a
- Kdm6b
- Kdm5b
- Kdm5a
- Kdm7a
- Riox2 (ribosomal oxygenase 2)
- Rad23a (RAD23 homolog A, nucleotide excision repair protein)
- Kdm1b
- Hr
- Rad23b (RAD23 homolog B, nucleotide excision repair protein)
- Kdm8
- Kdm3a
- Riox1 (ribosomal oxygenase 1)
- Kdm6a
- Jmjd1c (jumonji domain containing 1C)
- Rsbn1 (rosbin, round spermatid basic protein 1)
- Uty (ubiquitously transcribed tetratricopeptide repeat containing, Y-linked)
- Kdm5d

GO term: histone demethylase activity
Catalysis of the removal of a methyl group from a histone.
Identifier: GO:0032452
Parent terms: is a protein demethylase activity; is a histone modifying activity
Child terms with annotated genes: histone H3 demethylase activity (26); histone H4 demethylase activity (8)
